Organism: Homo sapiens
Source: CellMarker 2.0
Tissue: Retina
Condition: normal

Marker genes (10):
- ATP1A2 (ATPase Na+/K+ transporting subunit alpha 2): experiment (PMID 31543471)
- BMP7 (bone morphogenetic protein 7): experiment (PMID 31543471)
- GJA1 (gap junction protein alpha 1): experiment (PMID 31543471)
- IGFBP5 (insulin like growth factor binding protein 5): experiment (PMID 31543471)
- JAG1 (jagged canonical Notch ligand 1): experiment (PMID 31543471)
- LIN28A (lin-28 RNA binding posttranscriptional regulator A): experiment (PMID 31543471)
- LIN28B (lin-28 RNA binding posttranscriptional regulator B): experiment (PMID 31543471)
- PFN1 (profilin 1): experiment (PMID 31543471)
- TGFβ2: experiment (PMID 31543471)
- TMSB10 (thymosin beta 10): experiment (PMID 31543471)

Cell type: Multipotent retinal progenitor cell, Retina
Papers: Single-Cell RNA Sequencing of hESC-Derived 3D Retinal Organoids Reveals Novel Genes Regulating RPC Commitment in Early Human Retinogenesis. Stem cell reports 2019 (PMID 31543471)
